Organism: Caenorhabditis elegans
Source: WormEnrichr library GO Molecular Function 2018
Set type: genes annotated to a Gene Ontology molecular function

Genes (14):
tbx-8, ceh-34, ceh-88, ceh-33, unc-39, egl-5, hlh-6, pal-1, hlh-1, tbx-9, ceh-32, tbx-7, tdp-1, elt-2

Set: transcription factor activity, RNA polymerase II distal enhancer sequence-specific binding (GO:0003705)
